Organism: Homo sapiens
Source: ChEA3 tissue library, heart
Content: genes co-expressed with the factor in samples of this tissue

Co-expressed genes (300):
AC026954.6, LYZL4, ATP2B3, TAFA4, RPL7P61, ODAM, RXRG, CNNM1, CFAP96, GPX5, BNIP3P1, NPFFR2, RP11-554D14.2, GOLGA6D, REEP6, EMC10, GFY, COL22A1, RP11-216L13.17, HK2P1, RIMBP2, KCNIP4, ATP5F1AP8, RP11-428P16.2, GOLGA6A,
DCST2, FUT5, RSPO3, AC024937.6, STRCP1, CGB7, PSAPL1, VPREB3, UNCX, AC108059.1, CTB-60B18.22, OVGP1, SORCS3, CASP9, RPS2P4, PRRT1, GAPDHP25, RP11-76H14.2, TEKT5, KLHL14, REM2, CTD-2616J11.11, VWDE, PDK1, CTD-2213F21.1,
COL11A2, HPSE2, TGFB2, DNAI1, RP5-981L23.2, HK2, SEPTIN12, RP11-302B13.5, RALYL, OPRL1, LDHA, RPL31P49, ATP6V1G2, OR2H2, CELA2B, C19orf67, CRHR1, KCNN1, MNMIP1, RP11-326C3.4, KISS1R, COX6CP16, PTH2, NKPD1, LL0XNC01-131B10.2,
UBE2L6, SLC25A41, UQCRBP1, LDHAP5, AC006994.3, TARDBPP2, PTH1R, RP11-254G11.1, GDF1, OR7E11P, RP11-766H1.1, KIAA0319, SHD, HNRNPCP4, TBC1D3E, H3P44, ZFP36L1, PGK1, USH1G, CFAP53, WDR45BP1, RHOXF1, PGGT1BP1, UNC79, LA16C-60G3.8,
STX16-NPEPL1, ATP1B2, RP11-697E2.12, VCAM1, EPHA8, CACNG6, DMRTC1, ZKSCAN8P1, TMEM121B, VDAC1P1, RP11-420H19.3, MARCHF10, CNPY1, RP11-366M4.6, ATP5MC2P4, NTF4, RTN4RL1, RARRES2P1, PPFIA4, LDHAP3, AOC2, CDK5R2, RP11-730G20.2, DUSP8P1, ARHGAP45,
LPCAT4, CTD-2319I12.10, RPL5P26, SEM1P1, RPSAP44, TSC22D1, ZKSCAN8P2, PRDX2P2, SDR9C7, ZNF603P, RP3-403A15.1, RPL7P8, AL356585.1, AL356585.2, TLE6, PRMT8, NOX1, ALOX12B, WNT5B, FDX1P1, HS6ST2, KCNQ5, SMIM45, ARMC12, RSPH14,
RP1-128O3.6, RP11-364B14.3, RP11-554D14.4, SC5D, PASD1, TOB2P1, KCNC3, GAPDHP38, TOMM34, ANP32AP1, AKAP3, RP11-392P7.1, C9orf50, RP11-283C24.2, CALR4P, GAPDHP22, TIMM8BP2, DKKL1, DOK4, PAQR6, PLEKHA3P1, RP11-324J13.1, POFUT4, GSTT2, TMEM31,
ABHD14A-ACY1, ADGRG7, MYH6, OR13J1, TPI1, PADI1, RP11-81H14.3, BNIP3, TTC23L, STK26, ARHGEF4, DRD3, LRRC43, RP1-249H1.3, DACT1, RP11-64K12.1, ANP32D, SGPP2, RP1-278E11.3, CA7, SH3GL3, RP1-140J1.4, FAM162A, RGS14, PFKP,
HNRNPCL1, OTOGL, EFL1, EIF4A2P4, AHCYL2, ENTREP1, GAGE10, RP11-516A11.1, IL17REL, FNDC4, PGAM1, GAPDHP71, DDX50P2, WNT2, ADCY8, SORCS1, ZNF840P, RP11-77K12.1, MROH6, ACSF2, CCDC169-SOHLH2, LDHAP7, HNRNPKP4, GAPDHP1, GAPDHP76,
NPM1P47, PCDHAC2, RNF224, CHRM4, CCDC24, BMP7, PGAM1P10, KRT18P24, RPL7P56, RBBP4P3, AC006014.7, CPS1, RPL9P28, ENO1, CTD-2515C13.1, GAL3ST2, PDZPH1P, VDAC1P6, TBC1D3K, STPG3, CTB-162E12.1, PCSK4, RP11-114H23.3, PCDHA8, PGAM4,
RIMS3, LBH, RPL23AP59, AP000619.6, PRR36, ZNF815P, AC005017.2, RP11-216L13.21, OCM, TM6SF2, RPL17P41, SATL1, TSPAN15, CTB-60B18.6, BEX2, CTD-2331H12.5, STX1B, RP11-433A19.2, FNDC10, IL17D, RPL4P2, SMKR1, SIRAL2, KRT19P3, KHSRPP1,
BMP2, PGAM1P4, GAS2L1P1, GBP7, RP11-350O14.18, CTC-550B14.1, RP11-342M1.7, EPB41L1, DDX4, ASPH, CELF5, SLC25A31, DHRS13, PLA2G2C, RPS27P25, NEUROG2, SHBG, SRCIN1, RPL5P20, CYP2D7, ATP1A1, GREM2, ESPNP, OR10J3, GAPDHP60

Transcription factor: PRDM12 (PR/SET domain 12)
